Disease: retinitis pigmentosa 62
Species: Drosophila melanogaster
Database: Alliance of Genome Resources disease annotations
Description: A retinitis pigmentosa that has material basis in mutation in the MAK gene on chromosome 6p24.2.
Identifier: DOID:0110380
Synonyms: MAK-RELATED CONDITION; MAK-RELATED DISORDERS; MAK-RELATED RETINOPATHY; RP62
Parent terms: is a autosomal recessive disease; is a retinitis pigmentosa
Evidence codes: IEA electronic annotation

Associated genes (1):
- CG42366 (uncharacterized protein): implicated via orthology, IEA based on MAK (Hsa)
